# Pancreatic Cyst

Organism: Mus musculus
Source: Rat Genome Database disease ontology annotations
Evidence codes: IMP mutant phenotype; ISO sequence orthology

A true cyst of the PANCREAS, distinguished from the much more common PANCREATIC PSEUDOCYST by possessing a lining of mucous EPITHELIUM. Pancreatic cysts are categorized as congenital, retention, neoplastic, parasitic, enterogenous, or dermoid. Congenital cysts occur more frequently as solitary cysts but may be multiple. Retention cysts are gross enlargements of PANCREATIC DUCTS secondary to ductal obstruction. (From Bockus Gastroenterology, 4th ed, p4145)

Genes annotated directly (5):
- Il1b (interleukin 1 beta): disease progression, ISO PMID:21266527
- Nf1 (neurofibromin 1): ISO from ClinVar PMID:11292340
- Pkd1 (polycystin 1, transient receptor potential channel interacting): ISO from ClinVar PMID:25741868
- Pkhd1 (polycystic kidney and hepatic disease 1): IMP PMID:17519956; IMP PMID:18202188
- Vhl (von Hippel-Lindau tumor suppressor): ISO from ClinVar PMID:25741868

Further genes annotated to more specific terms (1):
Nphp3

Identifier: DOID:9006554
Synonyms: Pancreatic Cysts
Parent terms: is a pancreas disease; is a Cysts
Child terms with annotated genes: Meckel syndrome 7 (1)
